Developmental malformations-deafness-dystonia syndrome
Homo sapiens, Orphanet rare diseases and associated genes

A rare multiple congenital anomalies/dysmorphic syndrome characterized by the association of sensorineural hearing loss and a delayed-onset (usually generalized, but may be partial) dystonia syndrome.

Identifier: ORPHA:79107
Parent terms: is a Multiple congenital anomalies/dysmorphic syndrome without intellectual disability; is a Rare syndromic genetic deafness; is a Rare disorder with dystonia and other neurologic or systemic manifestation; is a Syndromic genetic cataract; is a Genetic multiple congenital anomalies/dysmorphic syndrome without intellectual disability; is a Syndromic cataract

Associated genes (1):
- ACTB (actin beta): disease-causing germline mutation(s), PMID:16685646
